Organism: Arabidopsis thaliana
Source: Gene Ontology annotations
Aspect: cellular component
Evidence codes: IBA biological aspect of ancestor

Genes annotated directly (1):
- ERCC1 (nucleotide repair protein): part of, IBA

GO term: ERCC4-ERCC1 complex
A heterodimeric nucleotide-excision repair complex that has endonuclease activity specific for bubble structures characteristic of certain DNA lesions. The subunits are known as XPF/ERCC4 and ERCC1 in mammals, and Rad1p and Rad10p in S. cerevisiae.
Identifier: GO:0070522
Synonyms: Rad1-Rad10 complex; XPF-ERCC1 complex
Parent terms: is a nucleotide-excision repair complex
